microRNA set: NONMMUG016612
Species: Mus musculus
Database: miEAA, NPInter precursor

microRNAs (1):
- mmu-mir-494
